Organism: Sus scrofa
Source: Gene Ontology annotations
Aspect: molecular function
Evidence codes: IBA biological aspect of ancestor; IEA electronic annotation; ISS sequence or structural similarity

Genes annotated directly (1):
- UGP2 (UDP-glucose pyrophosphorylase 2): enables, IEA; IBA; ISS

GO term: UTP:glucose-1-phosphate uridylyltransferase activity
Catalysis of the reaction: alpha-D-glucose 1-phosphate + UTP = diphosphate + UDP-D-glucose.
Identifier: GO:0003983
Parent terms: is a UTP-monosaccharide-1-phosphate uridylyltransferase activity
